# Thr/Ser-1 iModulon

Organism: Escherichia coli K-12 MG1655
Source: iModulonDB, dataset precise1k
Method: independent component analysis of an RNA expression compendium
Expression variance explained: 0.41%

Member genes:
- pdhR (b0113): DNA-binding transcriptional dual regulator PdhR [Transcription]
- ndh (b1109): NADH:quinone oxidoreductase II [Energy production and conversion]
- mdtJ (b1600): multidrug/spermidine efflux pump membrane subunit MdtJ [Inorganic ion transport and metabolism]
- grcA (b2579): stress-induced alternate pyruvate formate-lyase subunit [Function unknown]
- tdcF (b3113): putative enamine/imine deaminase [Amino acid transport and metabolism]
- tdcE (b3114): 2-ketobutyrate formate-lyase/pyruvate formate-lyase 4 [Energy production and conversion]
- tdcD (b3115): propionate kinase [Nucleotide transport and metabolism]
- tdcC (b3116): threonine/serine:H(+) symporter [Amino acid transport and metabolism]
- tdcB (b3117): catabolic threonine dehydratase [Amino acid transport and metabolism]
- tdcA (b3118): DNA-binding transcriptional activator TdcA [Transcription]
- nirC (b3367): nitrite transporter NirC [Inorganic ion transport and metabolism]
- uhpT (b3666): hexose-6-phosphate:phosphate antiporter [Inorganic ion transport and metabolism]
- dtpC (b4130): dipeptide/tripeptide:H(+) symporter DtpC [Amino acid transport and metabolism]
- cadA (b4131): lysine decarboxylase 1 [Amino acid transport and metabolism]
- cadB (b4132): lysine:cadaverine antiporter [Amino acid transport and metabolism]
- tdcG (b4471): L-serine deaminase III [Amino acid transport and metabolism]

Regulator: TdcA and TdcR and IHF and Fnr and Crp
Function: Threonine/serine transport and catabolism during anaerobiosis
Category: Uncharacterized
Overlap with the known regulon: precision 44%, recall 100%
